Cell type: Platelets, Immune_plus
Species: Homo sapiens
Database: ScType database
Tissue: Immune_plus

Expressed markers (10):
GP1BA PPBP PF4 GNG11 CAVIN2 ITGA2B MPL PECAM1 ITGB3 CLU
